Organism: Homo sapiens
Source: Harmonizome dataset GeneRIF Biological Term Annotations
Set type: biological term
Association: gene-biological term associations from literature-supported statements describing functions of genes
Measurement: association by literature curation

Genes (38):
PTEN, CDKN1A, TERT, CTLA4, HRAS, HGF, LEP, AGGF1, NPPC, LEPR, EDN1, TLR4, IL6, CXCL8, SPARC, TP53, S100A9, MMP3, DNMT3A, NPR2, MAPK14, HSPG2, EGFR, TGFB1, IL15,
NSD1, PIK3CA, TIMP1, DIS3L2, MMP8, ABCB1, NOG, IGF1, FGF7, SPRY2, IGF2, S100A8, RNF135

Gene set: overgrowth
Excessive postnatal growth which may comprise increased weight, increased length, and/or increased head circumference. (Human Phenotype Ontology, HP_0001548)
